Organism: Mus musculus
Source: miEAA, GO Annotations indirect mature

microRNAs (2):
- mmu-miR-155-5p
- mmu-miR-17-5p

microRNA set: ligand-activated transcription factor activity (GO:0098531)
